# negative regulation of interleukin-4-mediated signaling pathway

Organism: Bos taurus
Source: Gene Ontology annotations
Aspect: biological process
Evidence codes: IEA electronic annotation

Any process that stops, prevents or reduces the frequency, rate or extent of interleukin-4-mediated signaling pathway.

Genes annotated directly (1):
- PTPRC (protein tyrosine phosphatase receptor type C): involved in, IEA

Identifier: GO:1902215
Synonyms: down regulation of IL-4-mediated signaling pathway; down regulation of interleukin-4-mediated signaling pathway; down regulation of interleukin-4-mediated signalling pathway; down-regulation of IL-4-mediated signaling pathway; down-regulation of interleukin-4-mediated signaling pathway; down-regulation of interleukin-4-mediated signalling pathway
Parent terms: is a negative regulation of cytokine-mediated signaling pathway; is a regulation of interleukin-4-mediated signaling pathway
Regulates: negatively regulates interleukin-4-mediated signaling pathway
